# Sotos syndrome

Organism: Homo sapiens
Source: Enrichr library Rare Diseases AutoRIF ARCHS4 Predictions
Set type: genes associated with a disease
Resource: https://amp.pharm.mssm.edu/geneshot/

Genes (200):
ABL1, ACIN1, ADD1, AFF4, AKT1, ALDH4A1, ANAPC2, ANKRD52, AP3D1, ARFGAP1, ARHGAP35, ARHGEF11, ARHGEF17, ATN1, ATRN, ATXN2L, ATXN7L3, BAG6, BAZ2A, BCAR1, BCL9L, BLTP2, BTBD2, CABIN1, CARM1,
CCAR2, CDC42BPB, CHD4, CHERP, CIC, CLUH, CNOT1, CNOT12, CNOT3, COL18A1, CPSF7, CTNND1, DAB2IP, DAG1, DDB1, DDX17, DIDO1, DLST, DNM2, DVL3, DYNC1H1, EEF2, EIF4G1, EP400, EPB41L2,
EPHB4, ERF, EXOC7, FAM168B, FBXL19, GAK, GANAB, GATAD2A, GBF1, GCN1, GPR107, GTF3C1, H6PD, HCFC1, HDLBP, HECTD4, HERC2, HIRA, HNRNPL, HNRNPUL1, HTT, HUWE1, HYOU1, IGF2R, ILF3,
ILRUN, INCENP, INPPL1, INTS1, KDM2A, KDM3B, KDM5C, KHNYN, KHSRP, KIF1C, KMT2B, LAMB2, LARP1, LENG8, LMNB2, LONP1, LRP1, LRP5, MACF1, MAML1, MAP4, MAPK8IP3, MAST2, MCM3AP, MEGF8,
MGRN1, MINK1, MOGS, MPRIP, MTCL2, MTOR, MYH9, MYO1C, NACC1, NCOR2, NDST1, NEURL4, NFE2L1, NID1, NOMO1, NOP9, NPLOC4, NSD1, NUMA1, OSBP, PBX2, PCNX3, PHRF1, PIEZO1, PKD1,
PKD1P1, PLCG1, PLXNB2, PLXND1, POLR2A, POM121, PPP1R12C, PPP6R2, PRPF8, PRR12, PRRC2A, PRRC2B, PTPN23, PTPRS, RAD23B, RAI1, RERE, REXO1, RP11-1212A22.1, RP11-958N24.1, RPTOR, RRBP1, RUSF1, SBF1, SCAF1,
SCRIB, SEC16A, SELENON, SENP3, SEPTIN9, SETD1A, SF1, SH3PXD2A, SIN3B, SKI, SLC12A4, SLC39A7, SLC4A2, SMG5, SNRNP200, SNRNP70, SPTAN1, SPTBN1, SRCAP, SREBF2, SRRM2, STRN4, SUPT6H, SYMPK, SYNGAP1,
TAOK2, TBC1D9B, TCF20, TLN1, TMEM259, TMEM63B, TNRC18, TNS2, TRAPPC10, TRIM28, TRIO, TRIP12, TRRAP, TSPAN9, U2AF2, UBR4, UBTF, ULK1, UPF1, USP19, VAV2, WNK1, ZC3H7B, ZNF592, ZSWIM8
